Chaperonin containing tcp-1 complex (CCT)
Drosophila melanogaster, FlyBase gene groups

Identifier: FBgg0000505
Parent terms: subgroup of Heat shock protein 60 chaperonins (HSP60)

Members (8):
- CCT2 (Chaperonin containing TCP1 subunit 2)
- CCT1 (Chaperonin containing TCP1 subunit 1)
- CCT5 (Chaperonin containing TCP1 subunit 5)
- CCT6 (Chaperonin containing TCP1 subunit 6)
- CCT7 (Chaperonin containing TCP1 subunit 7)
- CCT3 (Chaperonin containing TCP1 subunit 3)
- CCT4 (Chaperonin containing TCP1 subunit 4)
- CCT8 (Chaperonin containing TCP1 subunit 8)
